# CD1C+ dentritic cell, Periodontium

Organism: Homo sapiens
Source: CellMarker 2.0
Tissue: Periodontium
Condition: normal

Marker genes (1):
- CD1C (CD1c molecule): experiment (PMID 35154475)

Papers: Single-cell RNA landscape of the osteoimmunology microenvironment in periodontitis. Theranostics 2022 (PMID 35154475)
